Organism: Canis lupus familiaris
Source: Gene Ontology annotations
Aspect: biological process
Evidence codes: IEA electronic annotation

Genes annotated directly (2):
- AIF1 (allograft inflammatory factor 1): involved in, IEA
- LGALS3 (galectin 3): involved in, IEA

Further genes annotated to more specific terms (50):
A0A8I3Q4R3, ABL1, ADAM10, AKIRIN1, ASCL2, C3AR1, C5AR1, CALR, CCL21, CCL3, CCR1, CCR2, CCR6, CCR7, CMKLR1, CREB3, CSF1, CX3CR1, CXCL10, CXCL12, CXCL13, CXCL17, DEFB124, DOCK8, FADD,
FPR2, GAS6, HMGB1, IL12A, JAM2, LGMN, MADCAM1, MMP14, MOSPD2, MSTN, OXSR1, P4HB, PTK2B, PYCARD, RARRES2, RHOA, S100A14, SERPINE1, SPI1, STK39, TNFRSF14, TREM2, TRPV4, WNK1, WNT5A

GO term: positive regulation of mononuclear cell migration
Any process that increases the rate, frequency or extent of mononuclear cell migration. Mononuclear cell migration is the movement of a mononuclear cell within or between different tissues and organs of the body.
Identifier: GO:0071677
Synonyms: up regulation of mononuclear cell migration; up-regulation of mononuclear cell migration; upregulation of mononuclear cell migration
Parent terms: is a positive regulation of leukocyte migration; is a regulation of mononuclear cell migration
Regulates: positively regulates mononuclear cell migration
Child terms with annotated genes: positive regulation of monocyte chemotaxis (15); positive regulation of macrophage migration (12); positive regulation of lymphocyte migration (20); positive regulation of monocyte extravasation (1); positive regulation of dendritic cell chemotaxis (7)
